# Trophoblastic tumor placental site

Organism: Homo sapiens
Source: Enrichr library Rare Diseases GeneRIF ARCHS4 Predictions
Set type: genes associated with a disease
Resource: https://www.ncbi.nlm.nih.gov/gene/about-generif

Genes (200):
ABCC1, ABCD1, ABTB2, ACSL1, ACTN4, ADAM12, AGPAT2, AKT1, AKT1S1, ANO6, APH1A, ARHGAP31, ARHGEF10L, ARHGEF11, ARHGEF16, ATP13A3, B4GALT5, BCAR1, BCL3, BCL9L, BLTP2, BOK, CANT1, CAPN1, CAPNS1,
CARM1, CDC42BPB, CDH1, CENPB, CEP170B, CGB3, CHMP4B, CLPTM1, CNOT12, COL18A1, CORO1B, CTNNA1, CTNND1, CTSZ, CYFIP1, CYP19A1, DAG1, DLST, DNM2, DSE, EHD4, EIF4G1, EPAS1, EPHB4, ERF,
ERGIC1, F11R, FAM120A, FLII, FLVCR2, FOSL2, FURIN, GAA, GAK, GANAB, GH2, GNB2, GNS, GPR107, GPR78, GRAMD1A, GRINA, GRN, HDLBP, HELZ2, HK2, ICAM1, IER3, IGF2R, IL13RA1,
INF2, INPPL1, ISM2, ISY1-RAB43, ITGB5, ITPKC, JUP, KDM5C, KHNYN, KIF1C, LAMB2, LAMP1, LASP1, LRP1, LRP10, LRP5, MAFK, MAPKAPK2, METRNL, MGAT1, MGAT4B, MINK1, MLEC, MMP14, MMP19,
MOGS, MYH9, MYO1C, MYO1E, NACC1, NCOR2, NDST1, NECTIN2, NFE2L1, NFKB2, NHSL3, NIBAN2, NINJ1, NOP9, NOTCH2, NUCB1, OGFR, PACSIN2, PAPPA, PCDH1, PDGFB, PDIA3, PDXK, PFKFB3, PGAP6,
PIM3, PKP3, PLCB3, PLXNB2, PLXND1, PNPLA2, PPARD, PRSS8, PSG1, PSG11, PSG4, PSG6, PSG9, PTPN1, PXDC1, RAB20, RAB35, RAB5C, RAD23B, RNF19B, RRBP1, RXRA, SACK1H, SBNO2, SCAF1,
SDC4, SDF4, SEC61A1, SH3PXD2B, SHC1, SLC12A4, SLC15A3, SLC39A7, SLC43A2, SLC4A2, SMARCD2, SNX33, SNX9, SOCS3, SPHK1, SPINT1, SPSB1, SQOR, SRC, ST14, STK24, SUPT6H, SURF4, SVEP1, SZRD1,
TAOK2, TBC1D2B, TBC1D9B, TFE3, TJP2, TM9SF3, TMBIM1, TMEM127, TMEM63B, TNFAIP2, TNFRSF1A, TNIP1, TNS3, TOM1, TPD52L2, TPM4, TRAF7, TRIM25, TRIP10, UBE2Z, UPF1, VPS37C, WDR1, ZC3H12A, ZDHHC5
